leber
Homo sapiens, Harmonizome dataset GeneRIF Biological Term Annotations

Set type: biological term
Association: gene-biological term associations from literature-supported statements describing functions of genes
Measurement: association by literature curation

Genes (42):
- ALMS1 (ALMS1 centrosome and basal body associated protein)
- LCA5 (lebercilin LCA5)
- ABCA4 (ATP binding cassette subfamily A member 4)
- GUCY2D (guanylate cyclase 2D, retinal)
- NEFH (neurofilament heavy chain)
- MT-ND4 (mitochondrially encoded NADH dehydrogenase 4)
- TULP1 (TUB like protein 1)
- IQCB1 (IQ motif containing B1)
- MYO7A (myosin VIIA)
- NRL (neural retina leucine zipper)
- CRX (cone-rod homeobox)
- USH2A (usherin)
- OPA1 (OPA1 mitochondrial dynamin like GTPase)
- AIPL1 (AIP like 1 HSP90 co-chaperone)
- NXNL1 (nucleoredoxin like 1)
- CEP290 (centrosomal protein 290)
- NUB1 (negative regulator of ubiquitin like proteins 1)
- CNGA3 (cyclic nucleotide gated channel subunit alpha 3)
- CNGB3 (cyclic nucleotide gated channel subunit beta 3)
- SDHA (succinate dehydrogenase complex flavoprotein subunit A)
- IMPDH1 (inosine monophosphate dehydrogenase 1)
- MT-ND1 (mitochondrially encoded NADH dehydrogenase 1)
- ELOVL4 (ELOVL fatty acid elongase 4)
- AHI1 (Abelson helper integration site 1)
- MTHFR (methylenetetrahydrofolate reductase)
- NMNAT1 (nicotinamide nucleotide adenylyltransferase 1)
- CRB1 (crumbs cell polarity complex component 1)
- RPE65 (retinoid isomerohydrolase RPE65)
- PDC (phosducin)
- RDH12 (retinol dehydrogenase 12)
- ENO2 (enolase 2)
- BBS4 (Bardet-Biedl syndrome 4)
- RP1 (RP1 axonemal microtubule associated)
- SPATA7 (spermatogenesis associated 7)
- KCNJ13 (potassium inwardly rectifying channel subfamily J member 13)
- CHM (CHM Rab escort protein)
- UBD (ubiquitin like modifier D)
- NDUFA1 (NADH:ubiquinone oxidoreductase subunit A1)
- NDUFS1 (NADH:ubiquinone oxidoreductase core subunit S1)
- RPGRIP1 (RPGR interacting protein 1)
- LRAT (lecithin retinol acyltransferase)
- NDUFB11 (NADH:ubiquinone oxidoreductase subunit B11)
